regulation of angiogenesis
Xenopus laevis, Gene Ontology annotations

Any process that modulates the frequency, rate or extent of angiogenesis.

Identifier: GO:0045765
Parent terms: is a regulation of anatomical structure morphogenesis; is a regulation of vasculature development
Regulates: regulates angiogenesis
Child terms with annotated genes: negative regulation of angiogenesis (9); positive regulation of angiogenesis (7)
Aspect: biological process
Evidence codes: IEA electronic annotation; IMP mutant phenotype; ISS sequence or structural similarity

Genes annotated directly (7):
- aplnr.L (apelin receptor L homeolog): acts upstream of or within, IMP PMID:17412318
- ets1.S (v-ets avian erythroblastosis virus E26 oncogene homolog 1 S homeolog): acts upstream of or within, ISS
- apln.S (apelin S homeolog): acts upstream of or within, IMP PMID:17412318
- vash2.S (vasohibin 2 S homeolog): acts upstream of or within, IEA
- vash1.L (vasohibin 1 L homeolog): acts upstream of or within, IEA
- vash2.L (vasohibin 2 L homeolog): acts upstream of or within, IEA
- ets1.L (v-ets avian erythroblastosis virus E26 oncogene homolog 1 L homeolog): acts upstream of or within, ISS

Further genes annotated to more specific terms (15):
fgf2.L, thbs2.L, mtdh.S, mtdh.L, serpinf1.L, cnmd.L, adgrb2.L, cnmd.S, btg1.S, thbs2.S, fgf1.L, aplnr.S, sars1.S, sars1.L, thbs1.S
